Organism: Mus musculus
Source: miEAA, miRTarBase mature

microRNAs (23):
mmu-miR-10a-5p, mmu-miR-10b-5p, mmu-miR-1192, mmu-miR-1195, mmu-miR-1199-5p, mmu-miR-125b-5p, mmu-miR-139-5p, mmu-miR-17-5p, mmu-miR-1927, mmu-miR-298-5p, mmu-miR-3082-5p, mmu-miR-3089-5p, mmu-miR-3103-3p, mmu-miR-339-5p, mmu-miR-495-3p, mmu-miR-5135, mmu-miR-546, mmu-miR-665-3p, mmu-miR-706, mmu-miR-709, mmu-miR-759, mmu-miR-804, mmu-miR-876-5p

microRNA set: Ajuba
